# PRKCA (protein kinase C alpha)

Organism: Homo sapiens
Source: KEA3, PIPs library
Content: binding partners predicted by PIPs

Interacting proteins (117):
ABL2, ACTB, ACTG1, AKT1, ANXA11, ARHGEF12, ARHGEF6, BLNK, BTK, CALM2, CCNB1, CD2AP, CDC23, CDK2, CDK5, CRKL, CSK, CTPS1, CYTH1, DAB1, DLG1, DLG2, DNMBP, DOC2A, EFNB2,
EIF2B5, ELMO1, ENO2, ERBB2, ERBB3, ERCC3, F2R, FGF9, FGR, FOS, FOSL2, FPR1, FYN, GAB2, GABRB1, GAD2, GIT2, GNA12, GNA13, GRAP, GRB2, GRIK2, GRIN1, GRIN2A, GRIN2D,
GSK3A, GTF3C4, H1-5, HCLS1, HSF1, IMPDH2, INSL3, JAK2, KDR, LMNA, LRRC7, LYN, MAP2K1, MAP2K2, MAP3K21, MAPK3, MYH10, NIBAN2, NIPBL, NRAS, OSBP, PARD6A, PARD6G, PDGFRB, PDLIM5,
PDPK1, PELP1, PRKACA, PRKCB, PRKCE, PRKCG, PRKCH, PRKCZ, PRKD3, PTK2B, PTPN2, RCC1, REM1, RHOB, RHOC, SCRIB, SGK3, SH3KBP1, SHC3, SIPA1L1, SNCG, SORBS3, SRC, SSTR2, STAM,
STAT5A, STAT5B, STX1A, SYT1, SYT5, TAGLN2, TBXA2R, TEC, TGFBR1, TRPC3, TSHR, VAV1, WAS, WSB1, YWHAB, YWHAG, ZAP70
